GO term: nucleotide-excision repair complex
Species: Nakaseomyces glabratus CBS 138
Database: Gene Ontology annotations
Description: Any complex formed of proteins that act in nucleotide-excision repair.
Identifier: GO:0000109
Parent terms: is a nuclear protein-containing complex
Aspect: cellular component
Evidence codes: IEA electronic annotation

Genes annotated directly (2):
- CAGL0K07766g: part of, IEA
- CAGL0D06006g: part of, IEA
